THORLNC (testis associated oncogenic lncRNA)
Homo sapiens, LncTarD

Positively regulated targets (8):
- GLI1 (GLI family zinc finger 1): Nasopharynx carcinoma, cell proliferation(+);cell growth(-); Non-small cell lung cancer, cell proliferation(+);cell migration(+);cell invasion(+);cell viability(+);apoptosis process(-);; PMID 30503558, 34868966
- IGF2 (insulin like growth factor 2): Nasopharynx carcinoma, cell proliferation(+);cell growth(-); Non-small cell lung cancer, cell proliferation(+);cell migration(+);cell invasion(+);cell viability(+);apoptosis process(-);; PMID 30503558, 34868966
- SOX9 (SRY-box transcription factor 9): Gastric cancer, cell stemness(+); Non-small cell lung cancer, cell proliferation(+);cell migration(+);cell invasion(+);cell viability(+);apoptosis process(-);; PMID 30227327, 34868966
- CTNNB1 (catenin beta 1): Hepatocellular carcinoma, cell proliferation(+); PMID 30359743
- IGF2BP1 (insulin like growth factor 2 mRNA binding protein 1): Nasopharynx carcinoma, interact with protein, cell proliferation(+);cell growth(-); Tongue squamous cell carcinoma, interact with protein, cell proliferation(+); Non-small cell lung cancer, interact with protein, cell proliferation(+);cell migration(+);cell invasion(+);cell viability(+);apoptosis process(-);; PMID 30503558, 31220513, 34868966
- YAP1 (Yes1 associated transcriptional regulator): Nasopharynx carcinoma, transcriptional regulation, chemoresistance(-);cell stemness(+); PMID 29959065
- MYC (MYC proto-oncogene, bHLH transcription factor): Retinoblastoma, cancer progression(+); Nasopharynx carcinoma, cell proliferation(+);cell growth(-); Non-small cell lung cancer, cell proliferation(+);cell migration(+);cell invasion(+);cell viability(+);apoptosis process(-);; PMID 30119193, 30503558, 34868966
- STAT3 (signal transducer and activator of transcription 3): Ovarian cancer, ceRNA(IL-6), cell growth(+);cell proliferation(+);cell metastasis(+);self-renewal(+); PMID 32552789
